Disease: Eye Abnormalities
Species: Homo sapiens
Database: Comparative Toxicogenomics Database
Identifier: MESH:D005124

Marker or mechanism genes (19):
- RAX (retina and anterior neural fold homeobox): PMID 27941970
- TGFB2 (transforming growth factor beta 2): PMID 9217007
- APAF1 (apoptotic peptidase activating factor 1): PMID 9753320
- CRPPA (CDP-L-ribitol pyrophosphorylase A): PMID 22522421
- NDST1 (N-deacetylase and N-sulfotransferase 1): PMID 16020517
- SHH (sonic hedgehog signaling molecule): PMID 24973920
- TGFBR2 (transforming growth factor beta receptor 2): PMID 16885183
- SH3PXD2B (SH3 and PX domains 2B): PMID 19669234
- FREM1 (FRAS1 related extracellular matrix 1): PMID 23221805
- CECR (cat eye syndrome chromosome region): PMID 11693792
- BMPR1A (bone morphogenetic protein receptor type 1A): PMID 15804571
- TFAP2A (transcription factor AP-2 alpha): PMID 19685247
- BMPR1B (bone morphogenetic protein receptor type 1B): PMID 15804571
- VSX1 (visual system homeobox 1): PMID 15051220
- JAG1 (jagged canonical Notch ligand 1): PMID 12022040, 9207787, 9207788
- APC (APC regulator of Wnt signaling pathway): PMID 16938888
- IFT122 (intraflagellar transport 122): PMID 20493458
- EY: PMID 29045453
- COL4A1 (collagen type IV alpha 1 chain): PMID 20385946

Therapeutic target genes (2):
- C6orf15 (chromosome 6 open reading frame 15): PMID 17517339
- CYCE: PMID 17517339
